Set: abnormal muscle tone
Species: Homo sapiens
Database: Harmonizome dataset GWASdb SNP-Phenotype Associations
Link: http://jjwanglab.org/gwasdb/gwasdb2/gwasdb2/go_trait/HP:0003808
Set type: phenotype
Association: gene-phenotype associations by manual GWAS curation
Measurement: genetic association by data aggregation from genome-wide association and other genetic association studies

Genes (91):
TCF19, MSH5, C2, CFB, WHR1, TSBP1, MUCL3, BTNL2, VARS2, C6orf15, HLA-DQA1, GPANK1, PRRC2A, ABCF1, HCG18, NOTCH4, MUC22, TRIM31, MUC21, RNF39, POU5F1, POLR1H, PSORS1C1, HCG9, PSORS1C3,
MICB, GPSM3, TNIP1, LOC100506023, IKZF3, TRAF3, DTNBP1, SGCZ, GSDMB, TNPO3, RORA, SHISAL2A, ZPBP2, SEC22A, NTF3, KALRN, LRRK2, PLEKHG5, MEGF11, ZNF667, RASSF2, PLCL1, CORO1C, NUF2, MTSS1,
NKAIN3, MAMLD1, IVD, ROR1, ANK1, PTPN22, RRN3, RSBN1, BARX2, ADCY5, STARD3, CSN1S2BP, SLIT3, EDA, SLC39A11, SH3GLB2, CNTN5, CAMKMT, IDO2, PSTPIP1, NPAS3, GNA14, PHTF1, TOX, KIAA1549,
STAT4, NFATC1, KCNAB1, TBX5, NKX2-3, PDE4D, ANKRD55, RAPGEF4, SCAMP5, CTNNA3, PATJ, BCL2L15, VAC14, FGD5, CD226, TCAP
